# alphapositive

Organism: Homo sapiens
Source: Harmonizome dataset GeneRIF Biological Term Annotations
Set type: biological term
Association: gene-biological term associations from literature-supported statements describing functions of genes
Measurement: association by literature curation

Genes (14):
CDKN1A EGF ESR1 FOXA1 GPER1 LMTK3 MDM2 MIR1290 MIR22 NAT1 NDUFAF4 RARA TGFA TIMELESS
